Organism: Homo sapiens
Source: Enrichr library Elsevier Pathway Collection
Set type: genes taking part in a curated pathway
Resource: http://www.transgene.ru/disease-pathways/

Genes (30):
ACTA2, ADRA2C, AGT, AGTR1, AKT1, ARG2, ARHGEF1, DDAH1, DDAH2, EDN1, EDNRA, EDNRB, GNA11, GNA13, GNAQ, HTR2A, ITPR1, MYLK, NOS3, PDE5A, PDPK1, PLCB1, PLCB3, PLD2, PPP1R14A,
RAC2, RHOA, ROCK1, ROCK2, SRC

Set: Vascular Reactivity in Raynaud Disease
